Gene list: bitter
Species: Homo sapiens
Database: Harmonizome dataset GeneRIF Biological Term Annotations
Set type: biological term
Association: gene-biological term associations from literature-supported statements describing functions of genes
Measurement: association by literature curation

Genes (20):
APOB, CA6, CALHM1, GABBR1, HGF, MTTP, PPARG, PRKAA1, RGS21, TAS2R1, TAS2R10, TAS2R16, TAS2R31, TAS2R38, TAS2R39, TAS2R4, TAS2R43, TAS2R46, TAS2R50, TAS2R8
